Organism: Homo sapiens
Source: DisGeNET, all sources
Class: Disease or Syndrome

Score 0.3 or more (1):
MASP2

Score below 0.1, mostly text-mined (6):
MBL2, FCN1, FCN2, SCT, FCN3, MBL3P

Disease: MASP2 Deficiency
UMLS: C3151085
